Organism: Dictyostelium discoideum
Source: Gene Ontology annotations
Aspect: cellular component
Evidence codes: IEA electronic annotation; ISS sequence or structural similarity

Genes annotated directly (3):
- DDB_G0286023: part of, IEA
- DDB_G0280703: part of, IEA
- efa1B: part of, IEA; ISS PMID:9546041

GO term: eukaryotic translation elongation factor 1 complex
A multisubunit nucleotide exchange complex that binds GTP and aminoacyl-tRNAs, and catalyzes their codon-dependent placement at the A-site of the ribosome. In humans, the complex is composed of four subunits, alpha, beta, delta and gamma.
Identifier: GO:0005853
Parent terms: is a protein-containing complex; part of cytoplasm
